TSC22D2
Homo sapiens, miEAA, miRTarBase mature

microRNAs (150):
- hsa-let-7a-2-3p
- hsa-let-7a-5p
- hsa-let-7b-5p
- hsa-let-7c-3p
- hsa-let-7c-5p
- hsa-let-7d-5p
- hsa-let-7e-5p
- hsa-let-7f-5p
- hsa-let-7g-3p
- hsa-let-7g-5p
- hsa-let-7i-5p
- hsa-miR-101-3p
- hsa-miR-103a-3p
- hsa-miR-107
- hsa-miR-10a-3p
- hsa-miR-1224-3p
- hsa-miR-1227-3p
- hsa-miR-1260a
- hsa-miR-1260b
- hsa-miR-1273h-3p
- hsa-miR-1297
- hsa-miR-1301-3p
- hsa-miR-134-5p
- hsa-miR-135a-5p
- hsa-miR-140-5p
- hsa-miR-144-3p
- hsa-miR-146b-3p
- hsa-miR-147a
- hsa-miR-15a-5p
- hsa-miR-15b-5p
- hsa-miR-16-1-3p
- hsa-miR-16-5p
- hsa-miR-186-5p
- hsa-miR-188-3p
- hsa-miR-188-5p
- hsa-miR-195-5p
- hsa-miR-202-3p
- hsa-miR-203a-3p
- hsa-miR-203a-5p
- hsa-miR-204-5p
- hsa-miR-2053
- hsa-miR-2054
- hsa-miR-208a-5p
- hsa-miR-208b-5p
- hsa-miR-211-5p
- hsa-miR-221-3p
- hsa-miR-223-5p
- hsa-miR-2277-3p
- hsa-miR-2355-5p
- hsa-miR-24-3p
- hsa-miR-2681-5p
- hsa-miR-26a-5p
- hsa-miR-26b-5p
- hsa-miR-3065-3p
- hsa-miR-3118
- hsa-miR-3120-3p
- hsa-miR-3133
- hsa-miR-3136-5p
- hsa-miR-3156-3p
- hsa-miR-3160-5p
- hsa-miR-3164
- hsa-miR-3166
- hsa-miR-320a-3p
- hsa-miR-3529-5p
- hsa-miR-3662
- hsa-miR-370-5p
- hsa-miR-375-3p
- hsa-miR-379-5p
- hsa-miR-3938
- hsa-miR-424-5p
- hsa-miR-4251
- hsa-miR-4280
- hsa-miR-4284
- hsa-miR-4286
- hsa-miR-4305
- hsa-miR-4315
- hsa-miR-4427
- hsa-miR-4439
- hsa-miR-4451
- hsa-miR-4452
- hsa-miR-4458
- hsa-miR-4465
- hsa-miR-4477b
- hsa-miR-4500
- hsa-miR-4513
- hsa-miR-4524a-5p
- hsa-miR-4524b-3p
- hsa-miR-4524b-5p
- hsa-miR-4635
- hsa-miR-4650-3p
- hsa-miR-4680-3p
- hsa-miR-4733-3p
- hsa-miR-4762-3p
- hsa-miR-4771
- hsa-miR-4790-5p
- hsa-miR-4796-3p
- hsa-miR-493-5p
- hsa-miR-497-5p
- hsa-miR-499b-5p
- hsa-miR-5009-3p
- hsa-miR-5010-3p
- hsa-miR-503-5p
- hsa-miR-5047
- hsa-miR-5187-3p
- hsa-miR-526b-5p
- hsa-miR-539-5p
- hsa-miR-542-3p
- hsa-miR-545-3p
- hsa-miR-545-5p
- hsa-miR-548ac
- hsa-miR-548ae-3p
- hsa-miR-548ah-3p
- hsa-miR-548aj-3p
- hsa-miR-548am-3p
- hsa-miR-548aq-3p
- hsa-miR-548az-5p
- hsa-miR-548bb-3p
- hsa-miR-548d-3p
- hsa-miR-548h-3p
- hsa-miR-548j-3p
- hsa-miR-548n
- hsa-miR-548t-5p
- hsa-miR-548x-3p
- hsa-miR-548z
- hsa-miR-552-3p
- hsa-miR-5585-3p
- hsa-miR-561-3p
- hsa-miR-5692a
- hsa-miR-5697
- hsa-miR-570-3p
- hsa-miR-574-5p
- hsa-miR-605-5p
- hsa-miR-646
- hsa-miR-651-3p
- hsa-miR-6779-3p
- hsa-miR-6793-3p
- hsa-miR-6808-3p
- hsa-miR-6818-5p
- hsa-miR-6820-3p
- hsa-miR-6832-3p
- hsa-miR-6838-5p
- hsa-miR-6855-3p
- hsa-miR-6857-3p
- hsa-miR-6866-3p
- hsa-miR-6867-5p
- hsa-miR-7156-3p
- hsa-miR-758-3p
- hsa-miR-7856-5p
- hsa-miR-8070
- hsa-miR-98-5p
